Torgos tracheliotos: curated Gene Ontology annotations
Source: UniProt-GOA
Evidence codes: ISS sequence or structural similarity

positive regulation of gene expression (biological process, GO:0010628)
- ESR1 (Estrogen receptor): involved in, ISS

nuclear estrogen receptor activity (molecular function, GO:0030284)
- ESR1: enables, ISS

nucleus (cellular component, GO:0005634)
- ESR1: located in, ISS (part of left ovary; part of germinal epithelium of ovary; part of primordial ovarian follicle; part of granulosa cell layer; part of right ovary)
